Tibellus oblongus: curated Gene Ontology annotations
Source: UniProt-GOA
Evidence codes: EXP inferred from experiment

extracellular region (cellular component, GO:0005576)
- A0A0G3F8Z3 (Omega-phylotoxin-To1a): located in, EXP PMID:26611444
- P0DQP5 (Toxin Tbo-IT2): located in, EXP PMID:33406803
